# Coats plus syndrome

Organism: Homo sapiens
Source: GenCC gene-disease validity submissions

Genes (2):
- CTC1 (CST telomere replication complex component 1): supportive (autosomal recessive, Orphanet) PMID:22267198
- STN1 (STN1 subunit of CST complex): supportive (autosomal recessive, Orphanet) PMID:25957586

Identifier: MONDO:0012815
